Organism: Mus musculus
Source: Alliance of Genome Resources disease annotations
Evidence codes: IEA electronic annotation; TAS traceable author statement

Associated genes (1):
- Myo3a (myosin IIIA): implicated, TAS (Myo3a<tm1.1Mckg>) PMID:21165622 | implicated via orthology, IEA based on MYO3A (Hsa)

Disease: autosomal recessive nonsyndromic deafness 30
An autosomal recessive nonsyndromic deafness that is characterized by prelingual onset with severe to profound, stable hearing loss and has material basis in mutations in the MYO3A gene on chromosome 10p12.1.
Identifier: DOID:0110489
Synonyms: autosomal recessive deafness 30; AUTOSOMAL RECESSIVE NONSYNDROMIC HEARING LOSS 30; DFNB30; MYO3A-RELATED CONDITION
Parent terms: is a autosomal recessive nonsyndromic deafness
